# Biosynthesis of specialized proresolving mediators (SPMs)

Organism: Homo sapiens
Source: Harmonizome dataset Reactome Pathways 2024
Set type: pathway
Association: protein-pathway associations from curated pathways
Measurement: association by literature curation

Genes (19):
ALOX12 ALOX15 ALOX5 ALOX5AP CYP1A1 CYP1A2 CYP2C8 CYP2C9 CYP2D6 CYP2E1 CYP3A4 EPHX2 GPX4 GSTM4 HPGD LTA4H LTC4S PTGR1 PTGS2

Link: https://reactome.org/PathwayBrowser/#/R-HSA-9018678
